Factor: ATRX (ATRX chromatin remodeler)
Species: Homo sapiens
Database: ChIP-Atlas target genes
Method: ChIP-seq peaks within 5 kb of the transcription start site, averaged over public experiments; at most 1,000 genes are listed

Genes ranked by mean peak score (1000):
FRG2C, FRG2, MTRNR2L1, DUX4, SNX16, SPAAR, MTRNR2L2, MSH3, DHFR, KMT5B, MTRNR2L8, GTPBP6, EVC2, EVC, BAIAP2L2, LOC102724652, CRYAA, CLK3, CASS4, PAXBP1, COL23A1, SCGB1C1, TANGO2, ARID3B, IBA57,
SCGB1C2, NOC4L, KMT2A, NPAS4, CCDC200, DNAJB2, FOXN1, GBA1, OSGIN1, VPS37B, SLC4A1, PGLYRP4, C1QTNF8, ZNF75A, TIGD7, C3, MTF2, SLC6A9, SARDH, CD36, IFNAR1, ZNF350, ZNF256, POR, SMCO1,
DDX51, LYL1, FAM240C, ZMYND8, BRWD1, CHCHD2, SELENBP1, GPR137, ZNF302, POLM, RABEP1, ANKLE2, GARIN5A, EMC10, PRTN3, INPP5D, PDE6B, NOTCH2NLA, ZNF773, WIF1, ALAD, IL1R1, LRIF1, FRMD4A, ZFP69,
WNT7B, MOB1B, ZNF562, MARCHF2, CCDC88A, YPEL4, MRPS23, STK11, LIME1, BTNL10P, FGGY, LRRC37A3, ZNF529, EPB41, PABPN1L, EXO5, CCDC187, ZNF268, NFE2, SYT7, ZNF76, RFPL2, ATF7IP, ZNF84, COL6A1,
LDHA, ZNF891, ZNF10, ZNF549, SPECC1, TMCC2, SNX8, HYAL2, ZNF274, HMBS, CAT, LAMP1, UBE2I, RIPOR3, ZNF140, RPH3AL, PLD6, NOTCH2, TFR2, MAN2A2, TEAD2, PDE4A, ZNF461, ZNF606, ART4,
GFOD1, PRKAB1, MAP1LC3B2, ABCB10, ZNF200, RAD52, JAZF1, ZNF180, ZNF829, ZNF568, POLN, HAUS3, C1orf105, STX6, SSBP2, GYPB, GCLM, TSN, ZNF527, ZFP14, ZNF544, TPST2, NOTCH2NLC, TAF7, CD4,
ZSCAN31, GUCA1B, FRG1, GSTA4, GRK1, TOR4A, ALG10B, MORC3, TNNI2, CHFR, CLUH, ZNF331, NRBP2, VIPR2, LNPEP, PLCL2, THEM4, SPTBN4, ZNF540, ZC3H6, KMT2D, ZNF559-ZNF177, ZNF559, KDM3A, SRFBP1,
ATAD2, TXNRD2, RESF1, GGT1, ADGRG1, PPP6R1, SNX15, BLVRB, DKKL1, UCP3, MXRA8, TMEM114, STK35, SACK1A, ZNF571, ZNF28, IL13, PIK3R2, TOPORS, TZMP1, ZNF585A, SLC2A1, CLTC, ASB1, MYEOV,
FAM86B1, ZNF613, TRIM15, TRIM10, INAFM2, ARHGAP39, ZNF846, HUS1, LRP6, ZNF432, GPX1, CMKLR1, PCNT, C21orf58, ZFP82, CPOX, ZNF468, PIGQ, NHLRC4, IQSEC3, SURF4, WWOX, ATR, FCMR, HDAC11,
PHIP, SMN2, SMN1, PPOX, LPIN2, UROD, HECTD3, ZNF790, WASF2, TCP11L2, HSPE1-MOB4, HSPE1, HSPD1, STRN, H4C12, ZNF669, LANCL2, SLC25A21, ZNF850, PRR5, SCAMP1, FKBP8, BCAS1, ZNF582, MDM2,
ZNF583, PRKAR1B, ZNF420, NUF2, STX18, TCF12, TMEM86B, BNIP3L, DCP1B, ANK1, HMGB1, DUXA, PYCR2, NSFL1C, MIMS2, ZSCAN30, STOM, RHBDD1, ZNF329, MOB3A, IZUMO4, CTNNB1, CCDC91, CDIPT, PSIP1,
KMT2E, PTEN, KLLN, GYPE, UCKL1, ZFP69B, ZNF501, RBX1, GNG2, ZNF547, TRAPPC2B, NAPA, WDR74, RCAN1, KSR1, COA8, BAG5, ZKSCAN2, RPL22, ZNF799, SLC3A2, TADA1, ZNF518A, ATP2C1, SPRED1,
RUNX1T1, GP9, ZNF26, ZNF416, ZIK1, CFAP410, DMTN, COPS4, H4C15, H4C14, RCOR3, ATP9B, USPL1, TSC22D4, ZNF470, MUC1, CALM1, HBZ, ABCF3, BSG, FAM133B, PTPRF, INSM2, EPB41L5, ZNF721,
PIGG, SPATC1L, MAD2L1BP, CPPED1, ZNF264, PDK1, IGFBP4, DOHH, CDC27, DBNDD1, LZTR1, CMAS, NOTCH2NLB, ZNF875, ZNF141, NDUFS7, INTS10, SLC25A37, MUC5AC, USP6NL, SYPL1, IFIT1B, SFSWAP, MRPL45, COXFA4,
MFF, ZNF880, HIF3A, SHOX, ZNF341, RIPOR1, PISD, ZNF671, LUC7L2, DIP2A, CALM2, PTGDS, TMCC1, PARP2, MFAP3L, BSDC1, ZNF443, ZFP37, TMPPE, GLB1, UBE3C, FAM227B, DTWD1, ZNF717, FMC1-LUC7L2,
FMC1, ZNF687, ZNF441, CDC73, ZNF426, ZNF8, ZNF680, GCNT1, ZNF808, ZCCHC4, TSC1, GFI1B, CCDC88B, AHSP, TRIM44, ZNF221, TGM2, ETFBKMT, CCNG2, PFKP, LYPD8, ZNF280D, NDFIP1, C21orf91, ZNF181,
ZNF25, MAMDC2, BLK, TBCD, RFT1, FAM53C, CDC25C, RMND1, DCPH1, TMEM14B, DHRS13, CAP1, EPB42, CDCA8, AIRIM, SLC1A5, PCGF3, ASGR1, SDK1, UBE2F, ANXA2R, PSMD3, HECTD4, C2CD5, AP2A2,
TNFSF9, ADGRG5, PKM, E2F1, AMN1, GET4, TRIP12, FBXO36, POLI, SDE2, MRPL34, DDA1, FAM3C, XKR7, ACIN1, GORASP2, TNFAIP8, CYP51A1, CLIC2, ANXA2, ZNF791, ZNF490, ZNF134, RMC1, MGA,
ZFP3, PPP1R13L, POLR1G, RAB3IL1, SNRPD3, PHYHIP, GUCD1, CLUL1, NREP, GYPA, MYL12B, MICU2, PMF1-BGLAP, PMF1, UBC, MIA2, CREBL2, WDR43, CCNI, HARBI1, ATG13, AP1G1, ZNF675, RAB6B, GSE1,
ZNF44, CCPG1, PIERCE2, PXK, NFE2L2, KCNJ15, ZNF620, FZR1, ARL6IP1, EXD1, CHP1, RB1, BTBD1, MIS18BP1, HES1, CBFB, ARRDC2, ABHD8, CASC3, RGS14, GPHRA, LRFN3, CACNA2D4, ZNF610, UBE3A,
SEC14L1, PTPN6, MINPP1, ARHGAP45, DRAP1, C11orf68, PEX3, GABPB1, ADAT2, OTUD7B, PKP3, CYP20A1, ZNF718, PPA2, TMBIM4, CTTN, ACTR3, ZNF417, STAT6, NFKBIZ, WDR45B, FRA10AC1, VOPP1, FBRS, CIMAP1D,
ZCCHC3, ANKRD36C, TMEM87B, HENMT1, ZNF253, GRSF1, CD244, TSPAN4, POLR2L, SLC35E2A, KRT3, ZNF100, IL12RB1, HBM, PPP5D1P, LOC112694756, FHDC1, CALM3, TFRC, PKD1, ALAS2, HECTD1, SLFN14, TNIP1, POLR3E,
WDR41, ANO10, ABHD5, CHAMP1, ADARB1, NCDN, KIAA0319L, LCNL1, APOLD1, CDKN2AIP, FNDC11, ZNF841, ZNF724, SCRT1, SLC33A2, GPT, CENPF, WWC3, ARRDC3, CFAP20, IQCH, FCHSD2, AAGAB, ZNF383, TMEM52,
CALML6, OR2T1, EMID1, ZNF567, CCDC107, ZNF43, ZNF530, ZNF772, SEC22C, CCL3, STK17A, SOD2, TMEM242, RAD23A, GPHRB, COX16, CYP4V2, ZNF614, CYP4F3, ABCC5, ARID1A, ZNF570, ZNF569, SPTB, MADCAM1,
KRTAP10-6, HEBP1, ZNF699, USP17L5, USP17L30, USP17L29, USP17L28, USP17L27, USP17L26, USP17L25, USP17L24, JOSD2, ASPDH, TMEM18, SURF6, DYNLT2B, SLC38A2, INO80C, ACBD6, FKBPL, ATF6B, ERMAP, ZNF670, SH2B3, CCDC7,
ZNF107, KANSL1, H4C11, ZNF354A, KANSL3, FER1L5, BMS1, USP15, RAD54L2, OR1I1, ZNF451, ZNF397, IRF9, PRKAB2, PDE8A, CHD1L, C14orf119, BANK1, ZNF335, POMK, ZNF584, RERE, SNAPC3, EFCAB14, CCDC57,
ZNF528, NCOA3, IST1, RUNX1, VPS29, RAD9B, MEF2A, KIF21A, CDH1, ZBED5, GTF2IRD2B, RFWD3, EPRS1, EIF2D, HYLS1, FOXN2, UHRF2, RPS29, ZNF429, TEF, SEMA6A, MOB3C, LRCOL1, ANP32B, ZNF594,
MRPL44, ELF1, SLC43A3, RALGDS, SDF4, H4C1, H3C1, H1-1, B3GALT6, TAL1, RPS3A, HECA, WBP4, SH3TC2, MRGPRE, MORC2, ZGPAT, WASHC2C, SOCS2, MACIR, ARFRP1, YTHDF2, TOMM40, BTRC, RBM25,
ZSCAN32, ZNF174, TFDP1, PSMF1, H2AB3, H2AB2, H2AB1, F8A3, F8A2, F8A1, SS18L2, SNAP29, PI4KA, LARP1B, CAND1, ZNF577, TRAPPC5, MCEMP1, DDX18, ZNF701, WTAP, PET117, KAT14, ZNF649, ITGA4,
ARL4A, GBE1, FSCN2, SECISBP2, NCOA5, ZNF561, SLC29A1, GTF2B, ESCO1, ATL3, SETD1A, ZNF585B, BTG2, ZFP30, AQP1, PSMD9, HPD, HEATR5A, ZNF564, SRSF7, H4C3, H1-6, LGR6, H4C4, POLR2J3,
GNA13, CA5A, SMIM12, TEX46, KDM1A, SUMO3, PPP4R3A, MPEG1, TACC1, SLC39A6, SIRT1, KEAP1, ZFP36L1, POLE4, TNPO1, LRRC8D, ZNF827, RPP25, IL2RB, BCAP29, MACC1, SAYSD1, SLC35E2B, KCNH2, SHISA7,
RNF40, CFAP119, UCHL5, SLC44A1, RO60, RELT, POLR3G, MBLAC2, ADNP2, SECISBP2L, CACUL1, RPL29, PLVAP, FNTA, TMEM260, H4C2, H3C2, GPR68, ADNP, ZNF91, TPM4, N4BP2L2, QRICH1, ZBTB4, SLC35G6,
POLR2A, KIF2A, TSLIG3B, SSBP1, CYB5R3, DCT, CCNL1, TMX4, PRELID2, BRPF1, FKBP4, TRDMT1, RAB10, EPS8, QSER1, HNMT, TPRA1, MAPKAPK3, H2AC4, CISH, FNBP1, PDE7A, NBN, CCDC59, TRIP4,
SNX12, PIM3, SLC9D1, NSMCE3, MKLN1, DCUN1D2, SMARCD2, ABCB9, SUCLG2, DPP9, AARS2, ZNF607, ZNF124, CUL2, PLXDC1, DNAJC11, RFC2, MT2A, H1-2, CNOT3, PDXDC1, KDM4C, PPP1R9B, FAM163B, MED23,
ZNF211, ZNF121, USP35, TMEM259, KCTD21, CNN2, GCFC2, CITED2, CAB39L, JUND, CCDC126, RUNX3, FUS, ZNF71, ZNF239, ANKRD36, PCBP3, CELF3, INTS15, PLEKHA1, ENOSF1, NCBP3, TBL1X, HTRA2, GMFB,
DQX1, TINAGL1, RWDD1, TDRD7, ZNG1E, ZNRF2, STEAP3, F7, AK1, PEAR1, ECE1, SMG6, ANKRD40, UBE2D3, CYP1B1, TMEM107, CGRRF1, B4GALT7, LSP1, ATXN7L2, ANKAR, ZNF665, CTDSP1, FOXRED2, ATF3,
SELPLG, FAM24A, TXNL4A, SLC25A40, RBFA, DBF4, SCRIB, POLG, HPCAL1, ZNF266, RRP1, FGF2, MINDY2, MAZ, STX16, SRSF2, MFSD11, GTF2H2C_2, ZNF497, TMEM204, PER1, TUBGCP3, SQSTM1, TSPAN10, ST6GAL1,
SNRNP70, NPLOC4, HEMK1, GPHN, ELOF1, EIF3B, C3orf18, GCLC, ARHGEF1, SUGCT, WHR1, MPLKIP, KIAA1586, DXO, C1orf53, LONP2, INO80, ABCC11, NPRL3, TUBB1, TIMM10, TBC1D24, SHPK, RHEB, CTNS,
IMPACT, BIRC2, APOBEC3C, SPN, SUMO2, FOXK2, COX7A2L, ZNF816-ZNF321P, ZNF816, ZNF558, H2BC21, H2AC21, H2AC20, FAF1, DHRS12, UBE2B, SREBF2, CDKL3, TRPM2, KIF1C, INCA1, ASMTL, ESYT2, ACYP2, HSP90AA1,
ZNF783, DDHD1, BAIAP2, OSBPL2, KRAS, CIPC, KCTD6, GRN, BCL7B, N4BP2, DRG2, TPK1, LY9, ITGB3BP, EFCAB7, RNF19B, RINL, GTF2H2C, SPOP, ATL2, MAT2A, BRIX1, FCHO2, GSK3B, ZNF260
